GO term: lipid A biosynthetic process
Species: Escherichia coli K-12
Database: Gene Ontology annotations
Description: The chemical reactions and pathways resulting in the formation of lipid A, the glycolipid group of bacterial lipopolysaccharides, consisting of four to six fatty acyl chains linked to two glucosamine residues. Further modifications of the backbone are common.
Identifier: GO:0009245
Synonyms: lipid A anabolism; lipid A biosynthesis; lipid A formation; lipid A synthesis
Parent terms: is a phospholipid biosynthetic process; is a glycolipid biosynthetic process; is a lipid A metabolic process; is a lipooligosaccharide biosynthetic process
Aspect: biological process
Evidence codes: IBA biological aspect of ancestor; IDA direct assay; IEA electronic annotation; IEP expression pattern; IMP mutant phenotype

Genes annotated directly (12):
- lpxL (lauroyl acyltransferase): acts upstream of or within, IMP PMID:11830595 | involved in, IEA; IBA
- lpxC (UDP-3-O-acyl-N-acetylglucosamine deacetylase): acts upstream of or within, IMP PMID:8530464 | involved in, IEA; IBA
- lpxH (UDP-2,3-diacylglucosamine diphosphatase): acts upstream of or within, IMP PMID:12000771 | involved in, IDA PMID:12000770; IEA; IBA
- waaA (KDO transferase): acts upstream of or within, IMP PMID:7499229 | involved in, IBA
- acpP (acyl carrier protein): acts upstream of or within, IMP PMID:16352845 | involved in, IBA
- pagP (Lipid A palmitoyltransferase): acts upstream of or within, IDA PMID:11013210 | involved in, IDA PMID:11013210; IEA
- yaeI (phosphodiesterase YaeI): involved in, IBA
- eptB (phosphoethanolamine transferase EptB): acts upstream of or within, IDA PMID:15795227 | involved in, IBA
- lpxP (palmitoleoyl acyltransferase): involved in, IEA; IBA
- lpxK (tetraacyldisaccharide 4'-kinase): acts upstream of or within, IDA PMID:9268317; IMP PMID:9575203 | involved in, IEA; IBA
- lpxB (lipid A disaccharide synthase): acts upstream of or within, IEP PMID:3531165; IMP PMID:381294; IMP PMID:6370995 | involved in, IEA; IBA
- lpxD (UDP-3-O-(3-hydroxymyristoyl)glucosamine N-acyltransferase): acts upstream of or within, IMP PMID:8366125 | involved in, IEA; IBA

Genes annotated directly: involved in, IEA (9):
arnC, arnD, arnE, arnF, arnT, fabZ, glmU, lpxA, lpxT
